# positive thymic T cell selection

Organism: Homo sapiens
Source: miEAA, miRPathDB GO Biological process mature

microRNAs (1):
hsa-miR-4313
